Phenotype: abnormal copulatory plug deposition
Species: Rattus norvegicus
Database: Rat Genome Database, Mammalian Phenotype annotations
Description: anomaly in the deposition of a plug of sperm or other gelatinous material into the opening of the vulva by a male at the termination of copulation; probably acts to prevent subsequent matings by other males
Identifier: MP:0030982
Synonyms: abnormal mating plug deposition; abnormal vaginal plug deposition
Parent terms: is a abnormal copulation behavior

Genes whose perturbation gives this phenotype (1):
- Nkx3-1 (NK3 homeobox 1): PMID:33368416
